pramocaine
Homo sapiens, DrugCentral

Targets (4):
- SCN1A (sodium voltage-gated channel alpha subunit 1): pIC50 4.67; ion channel
- SCN2A (sodium voltage-gated channel alpha subunit 2): pIC50 4.67; ion channel
- SCN3A (sodium voltage-gated channel alpha subunit 3): pIC50 4.67; ion channel
- SIGMAR1 (sigma receptor chaperone 1): pKi 7.292; membrane receptor
